Stiff-Person syndrome
Homo sapiens, Enrichr library Jensen DISEASES

Set type: genes associated with a disease
Resource: http://diseases.jensenlab.org/

Genes (11):
AMPH, DPYSL5, GABARAP, GAD1, GAD2, GADL1, GPHN, HOMER3, KANTR, MICA, SLC7A10
